CEP 11981
Homo sapiens, Enrichr library DGIdb Drug Targets 2024

Set type: protein targets of a drug or compound
Resource: https://dgidb.org/

Genes (10):
- ABL1 (ABL proto-oncogene 1, non-receptor tyrosine kinase)
- AKT1 (AKT serine/threonine kinase 1)
- EGFR (epidermal growth factor receptor)
- FCGR1A (Fc gamma receptor Ia)
- FLT1 (fms related receptor tyrosine kinase 1)
- FLT4 (fms related receptor tyrosine kinase 4)
- GSK3B (glycogen synthase kinase 3 beta)
- JAK2 (Janus kinase 2)
- KDR (kinase insert domain receptor)
- TEK (TEK receptor tyrosine kinase)
